Disease: gelatinous drop-like corneal dystrophy
Species: Homo sapiens
Database: GenCC gene-disease validity submissions
Identifier: MONDO:0008777

Genes (1):
- TACSTD2 (tumor associated calcium signal transducer 2): definitive (autosomal recessive, Ambry Genetics); strong (autosomal recessive, Labcorp Genetics (formerly Invitae)) PMID:2381600 PMID:10192395; supportive (autosomal recessive, Orphanet) PMID:20454699; strong (autosomal recessive, PanelApp Australia) PMID:10192395 PMID:12107443; 1 more
